Gene list: GOMF_VOLTAGE_GATED_SODIUM_CHANNEL_ACTIVITY_INVOLVED_IN_CARDIAC_MUSCLE_CELL_ACTION_POTENTIAL
Species: Mus musculus
Database: MSigDB 2026.2.Mm, GO molecular function
Description: voltage-gated sodium channel activity involved in cardiac muscle cell action potential
Exact source: GO:0086006

Members (5):
Scn10a Scn2b Scn3b Scn4b Scn5a
